GO term: negative regulation of brain-derived neurotrophic factor receptor signaling pathway
Species: Mus musculus
Database: Gene Ontology annotations
Description: Any process that stops, prevents, or reduces the frequency, rate or extent of signaling via the brain-derived neurotrophic factor receptor signaling pathway.
Identifier: GO:0031549
Synonyms: down regulation of brain-derived neurotrophic factor receptor signaling pathway; down-regulation of brain-derived neurotrophic factor receptor signaling pathway; downregulation of brain-derived neurotrophic factor receptor signaling pathway; negative regulation of BDNF receptor signaling pathway; negative regulation of BDNF receptor signalling pathway; negative regulation of brain-derived neurotrophic factor receptor signalling pathway
Parent terms: is a negative regulation of signal transduction; is a regulation of brain-derived neurotrophic factor receptor signaling pathway
Regulates: negatively regulates brain-derived neurotrophic factor receptor signaling pathway
Aspect: biological process
Evidence codes: IMP mutant phenotype

Genes annotated directly (1):
- Fstl4 (follistatin-like 4): acts upstream of or within, IMP PMID:24573299
